# cholesterol catabolic process (GO:0006707)

Organism: Homo sapiens
Source: miEAA, GO Annotations indirect mature

microRNAs (99):
hsa-let-7a-5p, hsa-let-7b-5p, hsa-let-7c-5p, hsa-let-7d-5p, hsa-let-7e-5p, hsa-let-7f-5p, hsa-let-7g-5p, hsa-let-7i-5p, hsa-miR-1-3p, hsa-miR-122-5p, hsa-miR-124-3p, hsa-miR-1247-3p, hsa-miR-1268a, hsa-miR-1268b, hsa-miR-1277-5p, hsa-miR-1298-5p, hsa-miR-1304-3p, hsa-miR-1307-3p, hsa-miR-1827, hsa-miR-18a-3p, hsa-miR-1908-5p, hsa-miR-1910-3p, hsa-miR-199a-3p, hsa-miR-199a-5p, hsa-miR-19a-3p,
hsa-miR-19b-3p, hsa-miR-2276-3p, hsa-miR-2682-5p, hsa-miR-3154, hsa-miR-335-3p, hsa-miR-335-5p, hsa-miR-34b-5p, hsa-miR-361-5p, hsa-miR-3612, hsa-miR-3617-3p, hsa-miR-3658, hsa-miR-374a-3p, hsa-miR-3929, hsa-miR-422a, hsa-miR-4257, hsa-miR-4268, hsa-miR-4282, hsa-miR-4284, hsa-miR-4327, hsa-miR-4434, hsa-miR-4458, hsa-miR-4478, hsa-miR-449c-5p, hsa-miR-4500, hsa-miR-4516,
hsa-miR-4537, hsa-miR-455-3p, hsa-miR-4638-5p, hsa-miR-4649-3p, hsa-miR-4662a-5p, hsa-miR-4722-5p, hsa-miR-4768-3p, hsa-miR-4786-3p, hsa-miR-4793-3p, hsa-miR-485-5p, hsa-miR-508-5p, hsa-miR-5193, hsa-miR-545-3p, hsa-miR-548q, hsa-miR-5703, hsa-miR-6079, hsa-miR-6499-3p, hsa-miR-650, hsa-miR-6511a-5p, hsa-miR-6512-3p, hsa-miR-6516-5p, hsa-miR-660-3p, hsa-miR-665, hsa-miR-670-3p, hsa-miR-671-5p,
hsa-miR-6720-5p, hsa-miR-6741-3p, hsa-miR-6746-5p, hsa-miR-6749-3p, hsa-miR-6750-5p, hsa-miR-6770-5p, hsa-miR-6771-5p, hsa-miR-6806-5p, hsa-miR-6808-5p, hsa-miR-6822-5p, hsa-miR-6828-5p, hsa-miR-6849-3p, hsa-miR-6858-3p, hsa-miR-6873-5p, hsa-miR-6884-5p, hsa-miR-6890-3p, hsa-miR-6893-5p, hsa-miR-7160-3p, hsa-miR-7160-5p, hsa-miR-766-3p, hsa-miR-7703, hsa-miR-92a-3p, hsa-miR-940, hsa-miR-98-5p
